# NONMMUG036657

Organism: Mus musculus
Source: miEAA, NPInter mature

microRNAs (5):
mmu-miR-338-3p, mmu-miR-425-5p, mmu-miR-489-3p, mmu-miR-542-3p, mmu-miR-6339
